egg-laying apparatus
Caenorhabditis elegans, Alliance of Genome Resources curated wild-type expression

An apparatus for laying eggs of the hermaphrodite reproductive system, consists of the uterus, the uterine muscles, the vulva, the vulval muscles, and a local neuropil formed by the egg-laying neurons.

Identifier: WBbt:0008587
Parent terms: is a sex organ
Child terms with annotated genes: VC neuron (76); uterine muscle (139); vulval muscle (704); vulva (830); uterus (363); HSN (155)
Further genes annotated only to more specific terms: 1609

Genes expressed here (6):
- alkb-8 (Fe2OG dioxygenase domain-containing protein): (Nematoda Life Stage, in situ reporter) PMID:30338756
- irk-1 (Inward rectifier potassium channel irk-1): (Nematoda Life Stage, in situ reporter) PMID:23152612
- nmgp-1 (Neuronal Membrane GlycoProtein): (adult hermaphrodite Ce, in situ reporter) PMID:34816431
- atf-2 (Transcription factor atf-2): (Nematoda Life Stage, in situ reporter) PMID:16310763
- nfi-1 (Nuclear factor I family protein): (Nematoda Life Stage, in situ reporter) PMID:16242019
- ser-7 (G-protein coupled receptors family 1 profile domain-containing protein): (Nematoda Life Stage, in situ reporter) PMID:37055179
